MP_ABNORMAL_SINGLE_CELL_RESPONSE
Mus musculus, MSigDB 2026.2.Mm, Mammalian Phenotype Ontology

altered values from controls obtained upon extra- or intracellular recordings from single cells

Exact source: MP:0003463

Members (36):
- Cacna1g (calcium channel, voltage-dependent, T type, alpha 1G subunit)
- Scn11a (sodium channel, voltage-gated, type XI, alpha)
- Ptchd1 (patched domain containing 1)
- Trpc1 (transient receptor potential cation channel, subfamily C, member 1)
- Adcy8 (adenylate cyclase 8)
- Grin3a (glutamate receptor ionotropic, NMDA3A)
- Kcnh8 (potassium voltage-gated channel, subfamily H (eag-related), member 8)
- Slc17a7 (solute carrier family 17 (sodium-dependent inorganic phosphate cotransporter), member 7)
- Grik2 (glutamate receptor, ionotropic, kainate 2 (beta 2))
- Gjd2 (gap junction protein, delta 2)
- Drd2 (dopamine receptor D2)
- Creb1 (cAMP responsive element binding protein 1)
- Clock (clock circadian regulator)
- Kcnn2 (potassium intermediate/small conductance calcium-activated channel, subfamily N, member 2)
- Kcnc1 (potassium voltage gated channel, Shaw-related subfamily, member 1)
- Cngb1 (cyclic nucleotide gated channel beta 1)
- Dagla (diacylglycerol lipase, alpha)
- C1ql1 (complement component 1, q subcomponent-like 1)
- Kcna2 (potassium voltage-gated channel, shaker-related subfamily, member 2)
- Cacna1i (calcium channel, voltage-dependent, alpha 1I subunit)
- Shank3 (SH3 and multiple ankyrin repeat domains 3)
- Drd4 (dopamine receptor D4)
- Glra2 (glycine receptor, alpha 2 subunit)
- Scn10a (sodium channel, voltage-gated, type X, alpha)
- P2rx3 (purinergic receptor P2X, ligand-gated ion channel, 3)
- Phf6 (PHD finger protein 6)
- Gabrb1 (gamma-aminobutyric acid type A receptor subunit beta 1)
- Lamb1 (laminin B1)
- Trpc4 (transient receptor potential cation channel, subfamily C, member 4)
- Tmem87a (transmembrane protein 87A)
- Scn9a (sodium channel, voltage-gated, type IX, alpha)
- Glra1 (glycine receptor, alpha 1 subunit)
- Mrgprd (MAS-related GPR, member D)
- Kcnh3 (potassium voltage-gated channel, subfamily H (eag-related), member 3)
- Scn4b (sodium channel, type IV, beta)
- Cacna1b (calcium channel, voltage-dependent, N type, alpha 1B subunit)
